Gene list: erlotinib
Species: Homo sapiens
Database: Harmonizome dataset CTD Gene-Chemical Interactions
Link: http://ctdbase.org/detail.go?type=chem&acc=C400278
Set type: chemical
Association: gene-chemical associations by manual literature curation
Measurement: association by literature curation

Genes (47):
PML, BRCA1, MAPK1, AXL, STAT3, MAPK3, MTOR, DDIT3, ATG5, ACACA, RB1, NR1I2, TGFA, RAD51, XBP1, EGF, BECN1, EGFR, EIF2S1, HBEGF, SRC, CDK4, CCND1, AKT1, KCNH2,
PTPN9, BCL2, CDH1, RAD50, IFNG, IL6, KRAS, CYP3A4, MET, RPS6KB1, AREG, RAF1, IL2RA, ATF4, IL2, ATG7, CD69, BCL2L2, JAK2, NOX4, CHFR, RPS6
